Gene list: TGF-beta family type I/II receptor, extracellular C-terminal domain
Species: Homo sapiens
Database: Harmonizome dataset InterPro Predicted Protein Domain Annotations
Link: https://www.ebi.ac.uk/interpro/entry/IPR000472
Set type: protein domain
Association: protein-protein domain associations by sequence similarity to domain signatures
Measurement: association by computational motif search

Genes (11):
- AMHR2 (anti-Mullerian hormone receptor type 2)
- BMPR1B (bone morphogenetic protein receptor type 1B)
- BMPR2 (bone morphogenetic protein receptor type 2)
- ACVR1C (activin A receptor type 1C)
- ACVR1B (activin A receptor type 1B)
- TGFBR1 (transforming growth factor beta receptor 1)
- ACVR1 (activin A receptor type 1)
- ACVRL1 (activin A receptor like type 1)
- ACVR2A (activin A receptor type 2A)
- BMPR1A (bone morphogenetic protein receptor type 1A)
- ACVR2B (activin A receptor type 2B)
